spinocerebellar ataxia type 23
Homo sapiens, GenCC gene-disease validity submissions

Identifier: MONDO:0012449

Genes (1):
- PDYN (prodynorphin): strong (autosomal dominant, Labcorp Genetics (formerly Invitae)) PMID:21035104 PMID:23471613; supportive (autosomal dominant, Orphanet); strong (autosomal dominant, PanelApp Australia) PMID:20301317 PMID:22243190; limited (autosomal dominant, ClinGen) PMID:21035104 PMID:22287014
